GO term: negative regulation of cell motility involved in cerebral cortex radial glia guided migration
Species: Rattus norvegicus
Database: Gene Ontology annotations
Description: The intracellular signaling pathway that results in the cessation of cell movement involved in lamination of the cerebral cortex.
Identifier: GO:0021822
Synonyms: down regulation of cell locomotion involved in cerebral cortex glial-mediated radial cell migration; down-regulation of cell locomotion involved in cerebral cortex glial-mediated radial cell migration; downregulation of cell locomotion involved in cerebral cortex glial-mediated radial cell migration; negative regulation of cell locomotion involved in cerebral cortex glial-mediated radial migration
Parent terms: is a negative regulation of glial cell migration; part of layer formation in cerebral cortex
Regulates: negatively regulates cell motility involved in cerebral cortex radial glia guided migration
Aspect: biological process
Evidence codes: ISO sequence orthology

Genes annotated directly (1):
- Bmerb1 (bMERB domain containing 1): acts upstream of or within, ISO
